GO term: protein phosphatase inhibitor activity
Species: Dictyostelium discoideum
Database: Gene Ontology annotations
Description: Binds to and stops, prevents or reduces the activity of a protein phosphatase.
Identifier: GO:0004864
Synonyms: phosphoprotein phosphatase inhibitor activity
Parent terms: is a phosphatase inhibitor activity; is a protein phosphatase regulator activity
Child terms with annotated genes: protein serine/threonine phosphatase inhibitor activity (1)
Aspect: molecular function
Evidence codes: IBA biological aspect of ancestor; IDA direct assay; IEA electronic annotation

Genes annotated directly (2):
- DDB_G0283571 (hypothetical protein): enables, IBA
- dpiA (protein phosphatase inhibitor 2): enables, IDA (has input pppB) PMID:17336445; IEA; IBA

Further genes annotated to more specific terms (1):
- DDB_G0270118 (hypothetical protein)
